Amplifying cells, Small intestine
Homo sapiens, singleCellBase

Subtypes: Cycling transit amplifying cells 1; Cycling transit amplifying cells 2
Papers: Human Intestinal Organoids Maintain Self-Renewal Capacity and Cellular Diversity in Niche-Inspired Culture Condition
Tissue: Small intestine

Markers, PMID 30526881 (2):
HELLS, PCNA

Markers, PMID 30526881 (2):
MKI67, TOP2A
